# Response to elevated platelet cytosolic Ca2+

Organism: Homo sapiens
Source: miEAA, miRPathDB Reactome mature

microRNAs (9):
- hsa-miR-203a-5p
- hsa-miR-29b-3p
- hsa-miR-4662a-3p
- hsa-miR-378a-3p
- hsa-miR-200a-3p
- hsa-miR-7978
- hsa-miR-29a-3p
- hsa-miR-1-3p
- hsa-miR-17-3p
